Organism: Rattus norvegicus
Source: miEAA, miRWalk GO mature

microRNAs (4):
rno-miR-1-3p, rno-miR-206-3p, rno-miR-320-3p, rno-miR-494-3p

microRNA set: GO0060463 lung lobe morphogenesis
